Gene list: negative regulation of cell cycle G2/M phase transition
Species: Homo sapiens
Database: Harmonizome dataset GO Biological Process Annotations 2023
Description: Any process that stops, prevents or reduces the frequency, rate or extent of cell cycle G2/M phase transition. (Gene Ontology, GO_1902750)
Link: http://amigo.geneontology.org/amigo/term/GO_1902750
Set type: biological process
Association: gene-biological process associations from curated gene annotations
Measurement: association by literature curation

Genes (8):
ATF5, AVEN, FHL1, GPR132, MACROH2A1, PINX1, RFPL1, USP47
